epinephrine binding (GO:0051379)
Mus musculus, miEAA, GO Annotations indirect mature

microRNAs (10):
mmu-let-7b-5p, mmu-miR-10a-5p, mmu-miR-10b-5p, mmu-miR-1192, mmu-miR-290a-5p, mmu-miR-292a-5p, mmu-miR-339-5p, mmu-miR-377-3p, mmu-miR-495-3p, mmu-miR-706
